GO term: cellular response to ammonium ion
Species: Arabidopsis thaliana
Database: Gene Ontology annotations
Description: Any process that results in a change in state or activity of a cell (in terms of movement, secretion, enzyme production, gene expression, etc.) as a result of an ammonium stimulus.
Identifier: GO:0071242
Synonyms: cellular response to ammonia
Parent terms: is a response to ammonium ion; is a cellular response to nitrogen compound
Aspect: biological process
Evidence codes: IEP expression pattern; IMP mutant phenotype

Genes annotated directly (2):
- AT1G47485 (carboxy-terminally encoded peptide protein): involved in, IEP PMID:24179096
- NUDT9 (nudix hydrolase homolog 9): acts upstream of or within, IMP PMID:26049160
